Set: biomineral tissue development
Species: Homo sapiens
Database: Harmonizome dataset GO Biological Process Annotations 2023
Description: Formation of hard tissues that consist mainly of inorganic compounds, and also contain a small amounts of organic matrices that are believed to play important roles in their formation. (Gene Ontology, GO_0031214)
Link: http://amigo.geneontology.org/amigo/term/GO_0031214
Set type: biological process
Association: gene-biological process associations from curated gene annotations
Measurement: association by literature curation

Genes (10):
- OTOL1 (otolin 1)
- FAM20A (FAM20A golgi associated secretory pathway pseudokinase)
- OC90 (otoconin 90)
- COL1A1 (collagen type I alpha 1 chain)
- AMELX (amelogenin X-linked)
- FAM20C (FAM20C golgi associated secretory pathway kinase)
- CEMP1 (cementum protein 1)
- DDR2 (discoidin domain receptor tyrosine kinase 2)
- TSPEAR (thrombospondin type laminin G domain and EAR repeats)
- MEPE (matrix extracellular phosphoglycoprotein)
